Organism: Homo sapiens
Source: miEAA, miRTarBase mature

microRNAs (44):
- hsa-miR-4687-3p
- hsa-miR-3678-3p
- hsa-miR-507
- hsa-miR-548aw
- hsa-miR-4499
- hsa-miR-6782-3p
- hsa-miR-4448
- hsa-miR-647
- hsa-miR-3162-5p
- hsa-miR-192-5p
- hsa-miR-1468-3p
- hsa-miR-615-3p
- hsa-miR-19a-3p
- hsa-miR-3919
- hsa-miR-548aj-5p
- hsa-miR-3670
- hsa-miR-548g-5p
- hsa-miR-6857-3p
- hsa-miR-8063
- hsa-miR-3202
- hsa-miR-4463
- hsa-miR-7974
- hsa-miR-6734-3p
- hsa-miR-203a-5p
- hsa-miR-3667-3p
- hsa-miR-5196-5p
- hsa-miR-151a-3p
- hsa-miR-6750-5p
- hsa-miR-6822-5p
- hsa-miR-6842-3p
- hsa-miR-296-3p
- hsa-miR-548x-5p
- hsa-miR-6764-5p
- hsa-miR-1273h-3p
- hsa-miR-3121-5p
- hsa-miR-5584-5p
- hsa-miR-500a-3p
- hsa-miR-548f-5p
- hsa-miR-557
- hsa-miR-1915-3p
- hsa-miR-6823-5p
- hsa-miR-2467-3p
- hsa-miR-19b-3p
- hsa-miR-4747-5p

microRNA set: FKBP15
